Organism: Drosophila melanogaster
Source: Gene Ontology annotations
Aspect: molecular function
Evidence codes: IBA biological aspect of ancestor; IDA direct assay

Genes annotated directly (2):
- Mkp3: enables, IDA (has input rl; part of negative regulation of ERK1 and ERK2 cascade) PMID:11742539; IBA
- puc (puckered): enables, IBA

GO term: MAP kinase tyrosine phosphatase activity
Catalysis of the reaction: MAP kinase tyrosine phosphate + H2O = MAP kinase tyrosine + phosphate.
Identifier: GO:0033550
Synonyms: tyrosine-specific MAP kinase phosphatase activity
Parent terms: is a protein tyrosine phosphatase activity; is a MAP kinase phosphatase activity
